# abnormal malleus neck morphology

Organism: Mus musculus
Source: Mouse Genome Informatics, Mammalian Phenotype annotations of single-gene genotypes

any structural anomaly of the narrow contracted section of the malleus located between the head and the manubrium

Genes whose perturbation gives this phenotype (1):
- Gas1 (growth arrest specific 1): Gas1<tm1Fan>/Gas1<tm1Fan> PMID:17525797

Further genes annotated to more specific terms (1):
- Tbx1 (T-box 1)

Identifier: MP:0010327
Synonyms: abnormal collum mallei morphology; abnormal malleal neck morphology; abnormal neck of malleus morphology
Parent terms: is a abnormal malleus morphology
Child terms with annotated genes: thin malleus neck (1)
